# mmu-miR-7033-5p

Organism: Mus musculus
Source: DIANA-TarBase v9

Targets supported by HITS-CLIP (3):
Arhgap21, Krt14, Pclaf
